Disease: fetal akinesia deformation sequence syndrome 3
Species: Mus musculus
Database: Alliance of Genome Resources disease annotations
Description: A fetal akinesia deformation sequence that has material basis in homozygous or compound heterozygous mutation in the DOK7 gene on chromosome 4p16.3.
Identifier: DOID:0111376
Synonyms: FADS3; fetal akinesia deformation sequence 3
Parent terms: is a autosomal recessive disease; is a fetal akinesia deformation sequence syndrome
Evidence codes: IEA electronic annotation

Associated genes (1):
- Dok7 (docking protein 7): implicated via orthology, IEA based on DOK7 (Hsa)
